ARID5A (AT-rich interaction domain 5A)
Homo sapiens, ChEA3 tissue library, lung

Content: genes co-expressed with the factor in samples of this tissue

Co-expressed genes (300):
PIK3IP1, STAT5A, TNFRSF1B, PTGER4, BTG1, IL10RA, IKZF1, TAP1, ADGRE5, DEF6, PIM1, RASSF5, IRF1, FYN, PNRC1, SH2D2A, SMAP2, ACAP1, GFI1, RASAL3, TSC22D3, CD53, RNF166, INPP5D, MYO1G,
PRDM1, CORO7, P2RY10, CD5, SLA, SYTL3, DENND1C, HLA-C, SELPLG, ITK, CYTIP, SARAF, RORA, PRKCH, PDE4B, ZFP36L2, PIK3R5, LCP1, CXCR4, S1PR4, RASGRP1, IL2RG, SNAI3, RHOH, MAP4K1,
PPP1R16B, DUSP2, SOCS1, ICOS, ARHGAP9, LSP1, HLA-B, RASSF1, ARHGAP45, ISG20, GNG2, ZNF831, CYTH1, HCLS1, SAMSN1, STK10, FGD3, EVI2A, CD96, IL21R, SNX20, HERPUD2, NFATC2, ARHGEF3, GMIP,
CDC42SE2, IL2RB, TOMM20P2, ZAP70, SKAP1, CYFIP2, ARHGAP25, LRRC8C, PPP3CC, CDC14A, PTPN22, TNFSF8, SLAMF1, RAB8B, RELB, PTPRC, TERF2IP, P2RY8, TIFA, PREX1, PSTPIP1, CYLD, STAT4, APBB1IP, RCSD1,
ITGAL, ELF1, CD48, ICAM3, LIMD2, CD69, IL7R, TRBC1, SASH3, ITM2A, FAS, ADORA2A, RUNX3, GBP2, NFATC1, CLEC2B, RP11-61L23.2, CREM, GYPC, PRKCQ, ARHGAP30, IL27RA, RGS14, TBC1D10A, JAK3,
TRAT1, ITGB2, RAC2, LCP2, CD247, ID2, KCNA3, BMAL1, HECA, PHF1, PDE4A, LEPROTL1, KLF6, TBC1D10C, PDCD1, FNBP1, CD28, GPR171, HLA-A, GPR183, ORAI1, CMTM3, LPXN, PTPN7, KMT2E,
ITGB7, TRAF1, SP140, TNFAIP3, TAGAP, LCK, LY9, TNIP2, ELL, BATF, MATK, CD3E, PTK2B, IL16, TANK, GCH1, TBX21, CCNH, SERPINB9, GMFG, CCDC69, TMC8, CD6, NFKB1, RP11-75L1.2,
CNOT6L, PARP8, IL18RAP, FOXO1, LTB, CD37, CIDEB, ALOX5AP, MGAT4A, PIM2, UBE2D3, LYSMD2, DOCK2, EOMES, ELMO2, ITGA4, IL12RB2, LAPTM5, MOB3A, AOAH, PPM1M, CRTAM, DUSP1, IRF4, SH2D1A,
CXCR6, RALGDS, PLCL2, PITPNC1, RGS1, FKBP11, MAT2B, GABPB1, IFITM1, ARHGDIB, PIK3CD, IPCEF1, SIPA1, KCNAB2, ITPKB, CORO1A, EVI2B, FCMR, NCR3, BCL11B, ARAP2, STK17A, UBASH3A, CD7, KIF21B,
NSMCE3, PIK3R1, JAKMIP1, GPR132, CCSER2, NOD2, LIME1, CYTH4, GPR65, GATA3, TRBC2, ADAM8, TNFSF14, LAG3, ZNF394, TRAF3IP3, SUN2, ARL4C, CBLB, JUNB, DENND2D, MYO1F, IL32, PRF1, SLC71A1,
SRGN, WTAP, RP11-23J18.1, CAMK4, MCUB, ARF6, DUSP10, RIN3, ZFYVE28, GIMAP7, CXorf65, GIMAP4, BTN3A1, AKNA, LTA, IGFLR1, GZMM, MEI1, PLEKHF1, SEPTIN1, ARHGAP4, SLC2A3, AC013264.1, PBX4, RP11-1094M14.8,
ZC3HAV1, APOBEC3H, LPAR2, SPATA13, CD52, CD2, CST7, PTGER2, JAML, PYHIN1, GBP5, PVRIG, WNT1, ABI3, CTLA4, RNF149, TSPYL2, TINF2, NLRC5, TAPBP, TMC6, NLRC3, AC125232.1, GTPBP1, TRBV20-1
